UBR5 (ubiquitin protein ligase E3 component n-recognin 5)
Homo sapiens, ChIP-Atlas target genes

Method: ChIP-seq peaks within 1 kb of the transcription start site, averaged over public experiments; at most 1,000 genes are listed

Genes ranked by mean peak score (1000):
ABCG1, NPAS4, KLHL12, MDM4, MTRNR2L8, TGFB1, SPIDR, SNAPC3, NT5DC3, TSC22D4, ACVR1, KRT8, SCNN1A, VSTM2L, AKR1C4, HNRNPF, KRI1, AXL, COQ8B, ICAM1, ODAD1, RTN4, FIGNL1, KDM3A, TRAPPC9,
ITPRIP, MRPL41, NELFB, ZNF687, CIC, PHF23, FMN1, MCTP1, TMEM164, TRIB1, ANKRD13D, LST1, ABHD3, NPAS1, MTRNR2L2, GRAMD1A, S100A2, EGR1, ZP3, SLC45A4, EIF4A1, KIF21A, TMCO6, LTBR, WWC3,
COTL1, CIDEC, HBP1, CBX5, FGL1, LMNA, FBXL18, NDRG2, HNRNPA2B1, CBX3, ETFA, SPACA6, RRAS, DNAH2, ISG20, FBXO41, HDAC7, NFKBIA, HIVEP2, CASP8, AVPI1, RALA, RNF213, UNC13D, NBEAL2,
F2, SDE2, NR4A1, SLC1A5, GCNT3, GPN3, FAM216A, PGAP3, ERBB2, GFOD1, FRA10AC1, RHOBTB2, TMEM237, TBL1X, SKIL, CAPN2, STK32C, LRRC27, IQGAP2, BRD3OS, LMBR1, SFXN2, ARL3, UGT2B15, CDK19,
AMD1, DENND3, PNPLA7, CIART, BIN2, DNAJB2, LIMD2, PRRC2B, ZBTB38, MEMO1, USP3, TMEM184A, GBE1, TUBA1C, PTPN4, CD55, BRD2, EREG, RPL13A, BHLHE40, PIP4P2, PMS1, ORMDL1, DYNLT4, BTBD19,
GLIS2, APOH, EHD2, KRT80, IRF2BPL, MZF1, MST1L, AP2A1, RPH3AL, CCDC107, NRSN2, KIF1C, INCA1, DHRS3, AMPD2, KANK2, CAMKK1, ARHGAP24, SETD1B, DENND2D, OPN3, CHML, AHDC1, AIF1, EEF1A1,
MAP1LC3B2, BFSP1, SERTAD3, NDFIP2, COLEC11, PLIN1, PTPRCAP, CDK4, MRPS24, LASP1, HIF3A, PRRT1B, SUN1, RIN1, RXRA, ARHGEF18, FAM53B, CXCL11, SRI, CUEDC1, CKAP2, C1RL, TAGLN2, CYP4F3, CCDC9,
POLR3E, MYADM, PPIA, FAM107B, MAML3, GALNT13, HRCT1, RIOK3, ZFAND6, KMT2B, C16orf54, DAGLB, SLC29A4, NIBAN2, SYNJ2, SLC25A35, SPECC1, SYBU, ATF6, GPD1L, IP6K3, KAZALD1, ICAM3, ECH1, COL7A1,
ZNF524, FIZ1, STX16, GSN, MRO, POLG, RASGRP2, RPS19, RFFL, GGT5, RCOR3, HNRNPD, VASP, KLHL4, TSPAN4, PHF20, NUCKS1, DUSP6, PPFIBP2, C5AR2, SLC39A13, ZNF579, ALDH3A1, GABARAPL1, RSPH14,
ADGRG1, ALDOA, TBC1D22A, NFILZ, RPS16, SCHIP1, CCN5, FLOT1, HNRNPH1, GALNT18, TGFBR2, ERCC1, EEF2, ZCCHC3, POLR3H, EMP1, ALOX5AP, DNAJA1, APTX, MUC1, FAAP20, NOL3, ECI2, FGA, PIP5KL1,
LRRK2, UBTF, MAST4, UBE2R2, RALB, CELSR3, TM4SF4, ERF, INSL4, PFN1, GABRB3, DDX5, ZWILCH, RPL4, WDR81, HAVCR1, MYH10, MED25, EIF5A, TANK, CIMAP1C, TNS2, LARP1, CRLF3, KEAP1,
HOMER1, PTPN12, CLCF1, CEP41, ASPA, THBS3, MTX1, MC1R, EDN3, NXNL2, YPEL5, LNPEP, GPR39, ASB9, CD59, TREM1, PHF13, SCAF1, ZYX, FNTA, GPRC5C, AGRN, ABLIM1, RGS3, APBB2,
TUBA1B, NOLC1, SRGN, CNOT8, PHF19, RFESD, RASSF7, PRR13, LMNTD2, SH3BP4, RNF182, MAP2K3, IL13RA1, UPP1, PDE4D, COXFA4, TOR4A, C18orf63, DRAP1, C11orf68, S100A3, CYP4A11, SLC25A45, INPP1, ZFAND5,
SPHK2, RPL18, ACSL3, SLC51B, SGK2, PPP1R18, USP4, NFATC2, CALM2, TAX1BP3, EMC6, NIBAN3, LRRC25, ANKUB1, TRIM34, PLEKHG2, SLC22A4, ACTB, SEPTIN9, CARD8, HNRNPL, DAG1, SREBF1, SMIM14, ULK4,
SLC38A2, ZSCAN5A, RGS19, OPRL1, KMT5C, TM4SF20, WDR62, THAP8, CTTN, USP9X, CD14, PAPOLG, SEMA4B, OSMR, LCN2, BPI, WRAP53, TP53, PPP3CB, IFT88, FUNDC2, ARL4A, GAPDH, NAPA, MTG1,
C19orf33, ZNF787, P2RX1, C4orf51, RPL10, OCA2, RNF149, ANKRD1, RPL27A, NEBL, KNTC1, EHBP1, CYFIP1, C11orf91, AHNAK, PTMA, PRKCI, NCOA2, CLIC1, ANG, ELOVL3, AQP3, TXNDC11, FBXO11, LMO4,
TPM3, MBD6, CFLAR, TSHZ3, FAM234A, PRR19, PAFAH1B3, EIF1, HPCAL1, DUSP16, MRPL55, BAIAP2, ARHGAP25, YJU2B, SLC7A6, FDX1, USP25, SLC41A3, RCAN1, PANK2, CALR, VPS37C, ZBTB4, POLR2A, ARF3,
SMYD4, SEMA3F, RPA1, CFP, LPCAT3, ZNF436, PCK2, CSNK1G1, RAD52, IRF2, SRRM2, TMBIM4, RNF43, LAMTOR3, MGAT1, NFX1, GSDMD, SBNO1, LMNTD1, GCLM, ZBTB20, SH2D4A, PPP1R16B, PAK4, ECT2,
ARL14EPL, UPF2, BAZ2B, TTC7A, RPS5, ZBTB37, ABI2, ADGRF4, TMSB10, ACOT7, RETN, LAX1, TRIB3, ZNFX1, PIKFYVE, ALMS1, ASB13, SKIDA1, RPAP3, RHOH, NRL, ICAM4, CDYL, RPL18A, GPRC5A,
DCAF11, USP32, RARG, PGK1, HNRNPC, FSTL3, CDC42BPG, BCAR3, WNT10B, STAT6, SP3, RPS27A, ETFRF1, CLHC1, DNAI7, CCDC154, LYRM1, FAM193A, DCUN1D3, VTN, CCDC198, AJUBA, GNAQ, ETV3, LINGO1,
ITGB2, CAPS, MYPN, TRIM6-TRIM34, TRIM6, PALS2, MADD, CDH16, UBE2L5, RAVER1, NNMT, TM7SF3, DYRK1B, CATSPERE, GOLGA1, DSTN, DDX42, CCDC47, SRCAP, LOC730183, UGT2B28, TMEM265, RPL23A, HSP90AB1, MS4A3,
GCDH, ELP5, CTDNEP1, TOR1B, SLC29A2, NDST1, TMEM43, JUND, UHRF2, RGPD2, RGPD1, RAPGEF1, LTA4H, FAM13A, ZNF624, GNAL, PLEC, RPLP0, PSORS1C1, PCBP1, NEDD4, EIF4B, TMEM132B, PRMT1, ANXA13,
SCARB1, LSP1, ANXA1, POGK, ARHGEF40, ALOXE3, MRPL15, GMIP, TRAF7, PER1, AJM1, SULT1A4, SULT1A3, SPSB2, NOSTRIN, PIWIL2, CPSF4L, CHD2, ANKRD40, CXCL2, ZNF71, RDH12, NKG7, INTS4, ZFAND3,
RPS15A, HK2, SP1, FOXA2, KCTD11, DNPEP, MRPS18B, MICAL2, DPP3, BBS2, ARID5A, TMCC1, DHTKD1, ABCB8, TMPPE, HEXIM1, GLB1, DIP2C-AS1, NFIB, GPBP1, STT3B, LAT2, IL6ST, SEC14L1, DDX3X,
ARHGAP9, ZNF628, TMEM53, ARMH1, TACC1, MTHFD2L, SOCS5, SDCCAG8, NRTN, HSPA9, CEP170, IDE, ZNF341, CRY1, ARHGAP4, LONRF3, FSCN1, ZNF768, GNL3L, SCARA5, MRPL45, SLC25A28, CYP3A43, ADGRG3, STAU1,
S100A13, CHTOP, KCTD15, ZNF740, CSAD, YTHDF2, SLC16A6, ARSG, PHLDB2, ABHD2, RCL1, UBALD2, TFDP1, SRXN1, WT1, ELL2, EFHD1, SCAF11, RPS11, NDRG1, ITPRID2, IREB2, PTPRQ, PSENEN, CAPN1,
RASSF1, LBP, FKBP1A, RFX8, IMPDH1, MRC2, IL6R, BAG3, ZNF474, SLC22A23, LHX2, N4BP2, CHD3, UGT2B10, MNT, POLI, MYCBP2, GPSM3, FBXO46, CREB5, BRI3, ARHGAP35, PGM1, H3-3A, NAB2,
ALDH3B1, SHISA5, P3H4, FKBP10, DYNLL2, CTSC, SMARCD2, HACD1, SPINK1, RGS10, DDX59, CARD14, NR1D1, CHURC1-FNTB, CHURC1, ATF4, SYT5, ATP11A, EFR3A, CUL4B, CD109, ARSL, STAG2, NPM1, TOM1L2,
DRC3, UBE2M, KRAS, KANSL1, BPTF, NAA38, METTL9, EGFR, CYB5D1, NFIA, PAIP2B, IRF2BP1, CFB, RHBDD2, IRAK3, F7, NUTF2, CENPT, TOB1, SGPP1, RASSF9, WAS, PTPRH, IGFBP1, IFI16,
SDCBP2, MED14, EXOC3L4, DLG4, CYP21A2, TBC1D10C, RB1, PPP1R15A, LYL1, HAPSTR1, ZNF384, SPPL2A, CREM, ZNF397, SRSF3, ACAA2, RHOG, DYRK1A, UNC50, PICALM, MET, FAM227B, DTWD1, COA5, BRD10,
JADE2, GHDC, NIPA1, P4HTM, ACSM3, RPS6KA1, RNF130, INAFM2, COX7A2L, COL6A1, UGT2B11, LPAR5, HYKK, HP, RCOR1, PCSK5, HNRNPUL1, GSE1, CCDC85B, ALKBH5, PPP1R16A, PNKD, NFAT5, HDGF, HBS1L,
ACTN4, ERLN, RNASEH1, CTU1, SHOX2, RASSF5, HNRNPLL, GLRX, YWHAQ, BCR, TP53I3, RHEB, PTK2, MFAP4, JMJD1C, BTF3L4, WASL, CNOT12, RLIM, LHX6, ELF3, CYP51A1, TGFA, MANSC1, EGLN2,
LPIN1, PKD1L2, PDE4A, KCNMA1, EIF2AK3, TBL1XR1, SUN2, RSRP1, IGF2BP1, RPL26, PUM2, HIVEP1, ATG16L1, UBB, PPP1R11, GORASP2, C1S, XPR1, UBQLN4, LAMTOR2, JUP, BRPF1, EGR2, ARAP3, AKIRIN1,
NINJ2, MIDEAS, LRCH4, FBXO24, ZC3H10, TOP2B, RPL41, LATS2, DDX19B, AARS1, VGLL4, MRPL38, FGD4, CCDC170, ACADVL, ACACA, PDK1, PARP2, FOXP4, COQ7, SIX5, MEX3B, KLF7, LSM14B, DOCK8,
KLHL5, AHCYL1, SPRY2, RPS7, PBX1, RAB30, DNAJC16, EVA1C, TLCD1, SNX27, MSI2, CYB561, TFAP2A, HES4, FBXO17, CXXC5, PPRC1, LOC390877, GTF2F1, CLIC4, ADGRL1, SMPD1, SF1, RCC1, CYREN,
ZNF575, TRAF4, MAT2A, HNRNPA1, CTBP2, ANPEP, UBC, CIPC, C12orf75, MYG1, FOXN2, TYW1, SBDS, BAIAP2L1, AKT1S1, TRAPPC3, TMEM9, CDC7, TRIM56, SLPI, RNF19A, EPHX2, AARSD1, NR2F2, MRPL34,
LSR, HNRNPA3, FGFR4, CTSZ, VAMP5, UBAP2, SLC3A2, PPP6R1, PLCB4, WASHC4, TRIM28, PRAME, CIMAP3, ZNF76, U2AF2, PPP2R5A, PPP1R14B, LARP1B, SNX15, TRIM21, SFRP4, NUCLEOLIN, ITPKC, GRK6, DNAH6,
BCL9L, RPL35A, MCL1, KANSL3, DRC9, ACTA2, TPI1, SIPA1L2, RHOT1, REST, CHIC2, CA11, TADA3, PLCXD1, PALM2AKAP2, LTBP3, DHX36, ARPC4-TTLL3, ARPC4, ABL2, ZCWPW1, MTHFD2, MEPCE, IQSEC3, FAM149B1,
ECD, CDK20, PCNA, EPN2, AKR1C1, USP22, RBSN, DDHD1, SPOP, FAM8A1, EXD1, CHP1, SCAF8, RAD23B, DECR1, CYSTM1, PRR12, EFNA1, C3, FGR, VIM, HPSE, SPATA1, RPL7A, RPL5,
RAP1A, MED22, GNG5, EBAG9, ATF7-NPFF, ATF7, TSPAN32, RUNDC1, ROCK2, PTGES3L-AARSD1, PTGES3L, LGALSL, HSPA5, C11orf21, TYRO3, TUBB, TNRC6B, STN1, SLC19A2, ATXN7L3, SPIN1, HMCES, UPF3A, TUBB4B, PRUNE1
